Gene set: PMC3236823__F2
Species: Homo sapiens
Database: Harmonizome dataset PFOCR Pathway Figure Associations 2024
Description: Evolution of the mTOR pathway (Pathway Figure Optical Character Recognition, )
Study: PMC3236823
Link: https://pfocr.wikipathways.org/figures/PMC3236823__F2.html
Set type: pathway
Association: protein-pathway associations extracted from figures in published literature
Measurement: association by literature curation

Genes (14):
- SGK1 (serum/glucocorticoid regulated kinase 1)
- TNF (tumor necrosis factor)
- RICTOR (RPTOR independent companion of MTOR complex 2)
- PLD1 (phospholipase D1)
- HERC1 (HECT and RLD domain containing E3 ubiquitin protein ligase family member 1)
- MAP4K3 (mitogen-activated protein kinase kinase kinase kinase 3)
- PTEN (phosphatase and tensin homolog)
- MTOR (mechanistic target of rapamycin kinase)
- GSK3B (glycogen synthase kinase 3 beta)
- TSC1 (TSC complex subunit 1)
- RHEB (Ras homolog, mTORC1 binding)
- PDK1 (pyruvate dehydrogenase kinase 1)
- TSC2 (TSC complex subunit 2)
- INSR (insulin receptor)
